Organism: Homo sapiens
Source: Harmonizome dataset HMDB Metabolites of Enzymes
Set type: metabolite
Association: protein-metabolite associations by manual literature curation
Measurement: association by literature curation

Genes (34):
APOA1, APOA4, APOA5, APOB, APOC3, APOE, CD36, CEL, CES1, CETP, CPT1A, CPT1B, CPT2, DGAT1, DGAT2, LIPA, LIPC, LIPE, LIPF, LIPG, LPL, MGLL, MOGAT1, MOGAT2, MOGAT3,
MTTP, P4HB, PLB1, PNLIP, PNLIPRP1, PNLIPRP2, PNPLA3, PNPLA4, SLC27A1

Gene list: TG(18:3(9Z,12Z,15Z)/18:1(11Z)/18:4(6Z,9Z,12Z,15Z))
Link: http://www.hmdb.ca/metabolites/HMDB55212
